# Squamous Cell Carcinoma, Lung

Organism: Homo sapiens
Source: miEAA, HMDD precursor

microRNAs (40):
- hsa-mir-145
- hsa-mir-662
- hsa-mir-98
- hsa-mir-193a
- hsa-mir-101-2
- hsa-mir-93
- hsa-mir-3928
- hsa-mir-183
- hsa-let-7i
- hsa-mir-21
- hsa-mir-181a-2
- hsa-mir-650
- hsa-mir-19a
- hsa-mir-296
- hsa-mir-144
- hsa-mir-185
- hsa-mir-30b
- hsa-mir-20a
- hsa-mir-661
- hsa-mir-106a
- hsa-mir-192
- hsa-mir-486-1
- hsa-mir-141
- hsa-mir-224
- hsa-mir-205
- hsa-mir-15a
- hsa-mir-126
- hsa-mir-101-1
- hsa-mir-324
- hsa-mir-182
- hsa-mir-588
- hsa-let-7a-5p
- hsa-mir-206
- hsa-mir-30a
- hsa-mir-375
- hsa-mir-425
- hsa-mir-125a
- hsa-mir-210
- hsa-mir-140
- hsa-mir-30d
